Organism: Danio rerio
Source: FishEnrichr library Anatomy GeneRIF Predicted zscore
Set type: genes predicted for the term from their co-expression with genes already linked to it

Genes (30):
tgfb2, ifitm1, mmp2, id3, cdkn1a, ptges, angptl1a, p4ha2, olig2, cxcr4b, itga5, stat3, ccdc80, tgfb1a, vegfaa, kank2, gdnfa, amh, ppp1r14aa, mvp, urp1, ltbp3, nkx2-5, f3b, smtnl2,
add3a, foxc1b, foxc1a, scinlb, rap1b

Gene list: pronephric glomerulus
